Organism: Macaca mulatta
Source: Gene Ontology annotations
Aspect: cellular component
Evidence codes: IEA electronic annotation

Genes annotated directly (1):
- LAS1L: part of, IEA

GO term: Las1 complex
A four subunit complex, that comprises all the necessary RNA processing enzymes (endonuclease, polynucleotide kinase, and exonuclease) to mediate 'cistronic rRNA transcript ITS2 (internal transcribed spacer) cleavage' (GO:0000448).
Identifier: GO:0090730
Parent terms: is a endoribonuclease complex; is a protein kinase complex; is a exoribonuclease complex; part of cytosol
